# Alveolar Fibroblast CL0000057

Organism: Homo sapiens
Source: Enrichr library Azimuth Cell Types 2021
Set type: marker genes of a cell type
Resource: https://azimuth.hubmapconsortium.org/

Genes (10):
A2M, ADH1B, AOC3, C7, CFD, GPC3, LUM, MYH10, RARRES2, SCN7A
